Organism: Mus musculus
Source: miEAA, miRTarBase mature

microRNAs (1):
mmu-miR-297a-5p

microRNA set: Foxj1
